Ferroptosis drivers, FerrDb: gene and evidence
Organism: Homo sapiens
Each line gives the evidence, then the gene.

OA-FLS exosomal miR-19b-3p enhances cartilage ferroptosis and damage by sponging SLC7A11 in OA, indicating a potential linkage among synovium, cartilage, and ferroptosis during the OA process [miR-19b-3p inhibits SLC7A11, SLC7A11 inhibits Ferroptosis; validated; PMID 37691947] -> miR-19b-3p
Taken together, suppression of DYRK1a expression can inhibit ferroptosis and attenuate MIRI in OGD/R cells [DYRK1A inhibits SLC7A11, SLC7A11 promotes GPX4, GPX4 inhibits Ferroptosis; validated; PMID 37702441] -> DYRK1A
Furthermore, the overexpression of SOX8 enhances the process of ferroptosis by upregulating the expression of genes associated with ferroptosis and elevating intracellular levels of ferrous ion [SOX8 promotes Ferroptosis; validated; PMID 38142583] -> SOX8
Importantly, inhibition of either WTAP or YTHDC2 effectively prevented ferroptosis and suppressed HCC development in both in vitro and in vivo models [WTAP promotes YTHDC2, YTHDC2 promotes ATG5, ATG5 promotes Ferroptosis; validated; PMID 38056309] -> WTAP
We found that knockdown of FOXN4 alleviated oxidative stress, inhibited ROS production, and inhibited ferroptosis in MIR-injured tissues and cardiomyocytes [FOXN4 promotes ( HIF-1α/MMP2 ), ( HIF-1α/MMP2 ) promotes Ferroptosis; validated; PMID 37605566] -> FOXN4
Silencing of HOXD10 Attenuated the Promotion of Ferroptosis by Gastrodin in Glioma Cells [HOXD10 promotes ACSL4, ACSL4 promotes Ferroptosis; validated; PMID 38138552] -> HOXD10
LncRNA SNHG1 knockdown inhibits hyperglycemia induced ferroptosis via miR-16-5p/ACSL4 axis to alleviate diabetic nephropathy [SNHG1 inhibits MIR16, MIR16 inhibits ACSL4, ACSL4 promotes Ferroptosis; validated; PMID 37315165] -> SNHG1
Silencing of PIM3 inhibited ferroptosis, which resulted in alleviated myocardial I/R-induced damage and improved H9c2 cell survival [PIM3 promotes Ferroptosis; validated; PMID 38148455] -> PIM3
These results suggest that suppressing ZIP8 could protect RAW264.7 cells from LPS-induced ferroptosis [SLC39A8 promotes Ferroptosis; validated; PMID 38103342] Importantly, knockdown of ZIP8 significantly inhibited ferroptosis in RPE cells induced by sodium iodate-induced oxidative stress [SLC39A8 promotes Ferroptosis; validated; PMID 38309537] Inhibition of Slc39a14/Slc39a8 reduce vascular calcification via alleviating iron overload induced ferroptosis in vascular smooth muscle cells [SLC39A8 promotes Ferroptosis; validated; PMID 38812011] -> SLC39A8
Circular RNA SLC8A1 triggers hippocampal neuronal ferroptosis by regulating FUS-mediated ATF3 mRNA stability in epilepsy [circSLC8A1 promotes FUS, FUS promotes ATF3, ATF3 promotes Ferroptosis; validated; PMID 37918704] -> circSLC8A1
ERK inhibitor attenuated ferroptosis in brain cells caused by MC-LR [ERK promotes MAPK, MAPK promotes Ferroptosis; validated; PMID 37913581] -> ERK
Knockdown of HNF4A inhibited ferroptosis in A549 cells while overexpression of HNF4A promoted ferroptosis in H23 cells [HNF4A promotes POR, POR promotes Ferroptosis; validated; PMID 37180584] -> HNF4A
GPR116 promotes ferroptosis in sepsis-induced liver injury by suppressing system Xc-/GSH/GPX4 [ADGRF5 inhibits (system Xc–/GSH/GPX4), (system Xc–/GSH/GPX4) inhibits Ferroptosis; validated; PMID 37266730] -> ADGRF5
These findings show that USP24 upregulates NF-κB to promote ferroptosis in DCM [USP24 promotes NF-κB, NF-κB promotes Ferroptosis; validated; PMID 38056575] Our results confirmed that USP24 promotes autophagy-dependent ferroptosis by stabilizing Beclin1 [USP24 promotes Ferroptosis; validated; PMID 39379617] -> USP24
The above findings determined that IRF8 represses p53 to maintain tumor cell sensitivity to ferroptosis, and the loss of IRF8 expression or function decreases tumor cell sensitivity to CTL-induced ferroptosis and promotes tumor growth in vivo [IRF8 inhibits p53, p53 inhibits Ferroptosis; validated; PMID 36672246] -> IRF8
Thus, HECTD3 could suppress SLC7A11 levels to attenuate the SLC7A11-mediated cystine uptake, leading to enhanced CRC ferroptosis [HECTD3 inhibits SLC7A11, SLC7A11 inhibits Ferroptosis; validated; PMID 37422058] -> HECTD3
IRF1 suppresses colon cancer proliferation by reducing SPI1-mediated transcriptional activation of GPX4 and promoting ferroptosis [IRF1 inhibits SPI1, SPI1 promotes GPX4, GPX4 inhibits Ferroptosis; validated; PMID 37517591] -> IRF1
This confirms that autophagy suppresses ferroptosis via the degradation of TFR1 and alleviates cognitive dysfunction in mice with SAE [TFR1 promotes Ferroptosis; validated; PMID 37341832] -> TFR1
HECW1 exerts tumor-suppressive function by inducing ferroptosis in glioma cells [HECW1 inhibits ZNF350, ZNF350 inhibits NCOA4, NCOA4 promotes Ferroptosis; validated; PMID 38049396] -> HECW1
miR-509-5p promotes colorectal cancer cell ferroptosis by targeting SLC7A11 [MIR509-1 inhibits SLC7A11, SLC7A11 inhibits Ferroptosis; validated; PMID 37229918] -> MIR509-1
Depletion of either ACSL4 or MBOAT7 alone rendered control cells resistant to ferroptosis, while MMD OE alone sensitized control cells to ferroptosis (Figures 4B and 4D) [MBOAT7 promotes Ferroptosis; validated; PMID 37691145] -> MBOAT7
Knockdown of NHLRC1 decreases RSL3-induced ferroptosis in cardiomyocytes [NHLRC1 inhibits FXN, FXN inhibits Ferroptosis; validated; PMID 37343689] -> NHLRC1
RBM3 promotes ferroptosis in endometrial cancer cells [RBM3 inhibits SLC7A11, SLC7A11 inhibits Ferroptosis; validated; PMID 37170022] -> RBM3
IP3R inhibition protected HK-2 cells from ferroptosis induced by C5b-9 deposition [ITPR1 promotes Ferroptosis; deduced; PMID 37383224] -> ITPR1
IP3R inhibition protected HK-2 cells from ferroptosis induced by C5b-9 deposition [ITPR2 promotes Ferroptosis; deduced; PMID 37383224] -> ITPR2
